Gene list: DG(15:0/0:0/20:5n3)
Species: Homo sapiens
Database: Harmonizome dataset HMDB Metabolites of Enzymes
Link: http://www.hmdb.ca/metabolites/HMDB56006
Set type: metabolite
Association: protein-metabolite associations by manual literature curation
Measurement: association by literature curation

Genes (108):
- AGK (acylglycerol kinase)
- AKAP13 (A-kinase anchoring protein 13)
- ARAF (A-Raf proto-oncogene, serine/threonine kinase)
- ARHGAP29 (Rho GTPase activating protein 29)
- ARHGAP45 (Rho GTPase activating protein 45)
- ARHGEF2 (Rho/Rac guanine nucleotide exchange factor 2)
- ARHGEF28 (Rho guanine nucleotide exchange factor 28)
- AWAT1 (acyl-CoA wax alcohol acyltransferase 1)
- AWAT2 (acyl-CoA wax alcohol acyltransferase 2)
- BRAF (B-Raf proto-oncogene, serine/threonine kinase)
- CDC42BPA (CDC42 binding protein kinase alpha)
- CDC42BPB (CDC42 binding protein kinase beta)
- CDC42BPG (CDC42 binding protein kinase gamma)
- CDIPT (CDP-diacylglycerol--inositol 3-phosphatidyltransferase)
- CDS1 (CDP-diacylglycerol synthase 1)
- CDS2 (CDP-diacylglycerol synthase 2)
- CEL (carboxyl ester lipase)
- CHPT1 (choline phosphotransferase 1)
- CIT (citron rho-interacting serine/threonine kinase)
- DAGLA (diacylglycerol lipase alpha)
- DAGLB (diacylglycerol lipase beta)
- DEF8 (differentially expressed in FDCP 8 homolog)
- DGAT1 (diacylglycerol O-acyltransferase 1)
- DGAT2 (diacylglycerol O-acyltransferase 2)
- DGAT2L6 (diacylglycerol O-acyltransferase 2 like 6)
- DGKA (diacylglycerol kinase alpha)
- DGKB (diacylglycerol kinase beta)
- DGKD (diacylglycerol kinase delta)
- DGKE (diacylglycerol kinase epsilon)
- DGKG (diacylglycerol kinase gamma)
- DGKH (diacylglycerol kinase eta)
- DGKI (diacylglycerol kinase iota)
- DGKK (diacylglycerol kinase kappa)
- DGKQ (diacylglycerol kinase theta)
- GAL3ST1 (galactose-3-O-sulfotransferase 1)
- GMIP (GEM interacting protein)
- KSR1 (kinase suppressor of ras 1)
- KSR2 (kinase suppressor of ras 2)
- LIPC (lipase C, hepatic type)
- LIPE (lipase E, hormone sensitive type)
- LIPF (lipase F, gastric type)
- LIPG (lipase G, endothelial type)
- LPL (lipoprotein lipase)
- MOGAT1 (monoacylglycerol O-acyltransferase 1)
- MOGAT2 (monoacylglycerol O-acyltransferase 2)
- MOGAT3 (monoacylglycerol O-acyltransferase 3)
- MYO9B (myosin IXB)
- PCYT1A (phosphate cytidylyltransferase 1A, choline)
- PGS1 (phosphatidylglycerophosphate synthase 1)
- PITPNM1 (phosphatidylinositol transfer protein membrane associated 1)
- PLCB1 (phospholipase C beta 1)
- PLCB2 (phospholipase C beta 2)
- PLCB3 (phospholipase C beta 3)
- PLCB4 (phospholipase C beta 4)
- PLCD1 (phospholipase C delta 1)
- PLCD3 (phospholipase C delta 3)
- PLCD4 (phospholipase C delta 4)
- PLCE1 (phospholipase C epsilon 1)
- PLCG1 (phospholipase C gamma 1)
- PLCG2 (phospholipase C gamma 2)
- PLCH1 (phospholipase C eta 1)
- PLCH2 (phospholipase C eta 2)
- PLCZ1 (phospholipase C zeta 1)
- PLEKHM1 (pleckstrin homology and RUN domain containing M1)
- PLEKHM3 (pleckstrin homology domain containing M3)
- PLPP1 (phospholipid phosphatase 1)
- PLPP2 (phospholipid phosphatase 2)
- PLPP3 (phospholipid phosphatase 3)
- PNLIP (pancreatic lipase)
- PNLIPRP1 (pancreatic lipase related protein 1)
- PNLIPRP2 (pancreatic lipase related protein 2 (gene/pseudogene))
- PNLIPRP3 (pancreatic lipase related protein 3)
- PNPLA2 (patatin like domain 2, triacylglycerol lipase)
- PNPLA3 (patatin like domain 3, 1-acylglycerol-3-phosphate O-acyltransferase)
- PNPLA4 (patatin like domain 4, phospholipase and triacylglycerol lipase)
- PRKCA (protein kinase C alpha)
- PRKCB (protein kinase C beta)
- PRKCD (protein kinase C delta)
- PRKCE (protein kinase C epsilon)
- PRKCG (protein kinase C gamma)
- PRKCH (protein kinase C eta)
- PRKCI (protein kinase C iota)
- PRKCQ (protein kinase C theta)
- PRKCZ (protein kinase C zeta)
- PRKD1 (protein kinase D1)
- PRKD2 (protein kinase D2)
- PRKD3 (protein kinase D3)
- RAF1 (Raf-1 proto-oncogene, serine/threonine kinase)
- RAPGEF2 (Rap guanine nucleotide exchange factor 2)
- RASGRP1 (RAS guanyl releasing protein 1)
- RASGRP2 (RAS guanyl releasing protein 2)
- RASGRP4 (RAS guanyl releasing protein 4)
- RASSF1 (Ras association domain family member 1)
- ROCK1 (Rho associated coiled-coil containing protein kinase 1)
- ROCK2 (Rho associated coiled-coil containing protein kinase 2)
- SGMS1 (sphingomyelin synthase 1)
- SGMS2 (sphingomyelin synthase 2)
- SLC27A1 (solute carrier family 27 member 1)
- STAC3 (SH3 and cysteine rich domain 3)
- TNS2 (tensin 2)
- TRPC3 (transient receptor potential cation channel subfamily C member 3)
- TRPC6 (transient receptor potential cation channel subfamily C member 6)
- TRPC7 (transient receptor potential cation channel subfamily C member 7)
- UNC13A (unc-13 homolog A)
- UNC13B (unc-13 homolog B)
- UNC13C (unc-13 homolog C)
- VAV2 (vav guanine nucleotide exchange factor 2)
- VAV3 (vav guanine nucleotide exchange factor 3)
